positive regulation of nuclear-transcribed mRNA catabolic process, deadenylation-dependent decay (GO:1900153)
Drosophila melanogaster, FlyEnrichr library GO Biological Process 2018

Set type: genes annotated to a Gene Ontology biological process

Genes (9):
- AGO3 (Argonaute 3)
- aub (aubergine)
- CG13928 (uncharacterized protein)
- piwi (P-element induced wimpy testis)
- Polr2G (RNA polymerase II subunit G)
- pum (pumilio)
- smg (smaug)
- spn-E (spindle E)
- Tis11 (Tis11 zinc finger protein)
